Ailuropoda melanoleuca: curated Gene Ontology annotations (part 4 of 4)
Source: UniProt-GOA
Evidence codes: ISS sequence or structural similarity

replication fork processing (biological process, GO:0031297)
- RFWD3: involved in, ISS

replicative senescence (biological process, GO:0090399)
- PLA2R1: involved in, ISS

respiratory electron transport chain (biological process, GO:0022904)
- PPARGC1A: involved in, ISS

response to UV-A (biological process, GO:0070141)
- CCND1: involved in, ISS

response to axon injury (biological process, GO:0048678)
- APOD: involved in, ISS
- DPYSL3: involved in, ISS

response to calcium ion (biological process, GO:0051592)
- TNNT2: involved in, ISS

response to cholesterol (biological process, GO:0070723)
- LOC100469295: involved in, ISS
- TGFB1: involved in, ISS

response to cold (biological process, GO:0009409)
- HSPA2 (Heat shock-related 70 kDa protein 2): involved in, ISS
- HSPD1 (60 kDa heat shock protein, mitochondrial): involved in, ISS

response to estradiol (biological process, GO:0032355)
- TGFB1: involved in, ISS

response to glucose (biological process, GO:0009749)
- LPL (Lipoprotein lipase): involved in, ISS

response to growth hormone (biological process, GO:0060416)
- IGFBP5 (Insulin-like growth factor-binding protein 5): involved in, ISS
- AKT1 (RAC-alpha serine/threonine-protein kinase): involved in, ISS

response to heat (biological process, GO:0009408)
- HSPA2: involved in, ISS
- EXOC3L2: involved in, ISS

response to hypoxia (biological process, GO:0001666)
- TGFB3: involved in, ISS

response to insulin (biological process, GO:0032868)
- ob (Leptin): involved in, ISS

response to insulin-like growth factor stimulus (biological process, GO:1990418)
- AKT1: involved in, ISS

response to interleukin-1 (biological process, GO:0070555)
- CHI3L1: involved in, ISS

response to interleukin-6 (biological process, GO:0070741)
- CHI3L1: involved in, ISS

response to ionizing radiation (biological process, GO:0010212)
- RFWD3: involved in, ISS
- BRAT1: involved in, ISS

response to lipopolysaccharide (biological process, GO:0032496)
- HMGB2: involved in, ISS

response to mechanical stimulus (biological process, GO:0009612)
- CHI3L1: involved in, ISS

response to muscle activity (biological process, GO:0014850)
- PPARGC1A: involved in, ISS
- CAPN3: involved in, ISS

response to progesterone (biological process, GO:0032570)
- TGFB3: involved in, ISS
- TGFB2: involved in, ISS
- TGFB1: involved in, ISS

response to reactive oxygen species (biological process, GO:0000302)
- APOD: involved in, ISS
- HYAL2: involved in, ISS

response to retinoic acid (biological process, GO:0032526)
- CTSH: involved in, ISS

response to thyroid hormone (biological process, GO:0097066)
- HPN: involved in, ISS

response to toxic substance (biological process, GO:0009636)
- LOC100469295: involved in, ISS
- BAX: involved in, ISS

response to tumor necrosis factor (biological process, GO:0034612)
- CHI3L1: involved in, ISS

response to virus (biological process, GO:0009615)
- HYAL2: involved in, ISS in interaction with taxon 11746

response to wounding (biological process, GO:0009611)
- TGFB2: involved in, ISS
- TGFB1: involved in, ISS

response to xenobiotic stimulus (biological process, GO:0009410)
- PTPRM: involved in, ISS

retina layer formation (biological process, GO:0010842)
- PTPRM: involved in, ISS

retinal ganglion cell axon guidance (biological process, GO:0031290)
- PTPRM: involved in, ISS

retrograde transport, endosome to Golgi (biological process, GO:0042147)
- ARL1: involved in, ISS

riboflavin transport (biological process, GO:0032218)
- SLC52A3: involved in, ISS

ribosomal small subunit assembly (biological process, GO:0000028)
- ERAL1: involved in, ISS

roof of mouth development (biological process, GO:0060021)
- INHBA: involved in, ISS

ruffle assembly (biological process, GO:0097178)
- AIF1: involved in, ISS

salivary gland morphogenesis (biological process, GO:0007435)
- TGFB3: involved in, ISS
- TGFB2: involved in, ISS
- TGFB1: involved in, ISS

sarcomere organization (biological process, GO:0045214)
- CAPN3: involved in, ISS

secondary palate development (biological process, GO:0062009)
- WNT11: involved in, ISS

self proteolysis (biological process, GO:0097264)
- CAPN3: involved in, ISS

sensory perception of sound (biological process, GO:0007605)
- SLC52A3: involved in, ISS

signal transduction (biological process, GO:0007165)
- WNT11: involved in, ISS
- TGFB2: involved in, ISS
- GAS6: involved in, ISS
- PTPRM: involved in, ISS

signaling (biological process, GO:0023052)
- LOC100469295: involved in, ISS
- TGFB2: involved in, ISS

skeletal muscle satellite cell migration (biological process, GO:1902766)
- RHOC (Ras homolog family member C): involved in, ISS
- RHOA (Ras homolog family member A): involved in, ISS

skeletal muscle tissue development (biological process, GO:0007519)
- SIX1: involved in, ISS

slit diaphragm assembly (biological process, GO:0036060)
- PTPRO: involved in, ISS

snRNA processing (biological process, GO:0016180)
- TUT1: involved in, ISS

somitogenesis (biological process, GO:0001756)
- FOXB1: involved in, ISS

sperm-egg recognition (biological process, GO:0035036)
- FREY1: involved in, ISS

spermatid development (biological process, GO:0007286)
- TDRD5: involved in, ISS

spermatogenesis (biological process, GO:0007283)
- TDRD7: involved in, ISS

spindle organization (biological process, GO:0007051)
- NTMT1: involved in, ISS

spleen development (biological process, GO:0048536)
- FADD: involved in, ISS

sprouting angiogenesis (biological process, GO:0002040)
- RAMP2: involved in, ISS

surfactant homeostasis (biological process, GO:0043129)
- NAPSA: involved in, ISS
- CTSH: involved in, ISS

symbiont entry into host cell (biological process, GO:0046718)
- GAS6: involved in, ISS
- HYAL2: involved in, ISS

sympathetic nervous system development (biological process, GO:0048485)
- TFAP2B: involved in, ISS

telencephalon cell migration (biological process, GO:0022029)
- FOXB1: involved in, ISS

telomere maintenance (biological process, GO:0000723)
- STN1: involved in, ISS
- DCLRE1B: involved in, ISS

telomere maintenance via telomere lengthening (biological process, GO:0010833)
- STN1: involved in, ISS
- ZSCAN4: involved in, ISS

telomeric 3' overhang formation (biological process, GO:0031860)
- DCLRE1B: involved in, ISS

telomeric loop formation (biological process, GO:0031627)
- DCLRE1B: involved in, ISS

thiamine metabolic process (biological process, GO:0006772)
- ACP3: involved in, ISS

thrombin-activated receptor signaling pathway (biological process, GO:0070493)
- HPGD: involved in, ISS

thymus development (biological process, GO:0048538)
- SIX1: involved in, ISS
- FADD: involved in, ISS

thyroid gland development (biological process, GO:0030878)
- SIX1: involved in, ISS

thyroid hormone receptor signaling pathway (biological process, GO:0002154)
- MED1: involved in, ISS

tissue homeostasis (biological process, GO:0001894)
- CD34: involved in, ISS

tissue regeneration (biological process, GO:0042246)
- APOD: involved in, ISS

toxin metabolic process (biological process, GO:0009404)
- ARL1: involved in, ISS

transforming growth factor beta receptor signaling pathway (biological process, GO:0007179)
- TGFBR1: involved in, ISS
- TGFB3: involved in, ISS
- HPGD: involved in, ISS
- TGFB2: involved in, ISS
- TGFB1: involved in, ISS

transmembrane transport (biological process, GO:0055085)
- SLC22A6: involved in, ISS

transposable element silencing by piRNA-mediated DNA methylation (biological process, GO:0141196)
- TDRD5: involved in, ISS

type B pancreatic cell differentiation (biological process, GO:0003309)
- RFX6: involved in, ISS

ubiquinone biosynthetic process (biological process, GO:0006744)
- UBIAD1: involved in, ISS

ubiquitin-dependent protein catabolic process (biological process, GO:0006511)
- RNF146: involved in, ISS

ureteric bud development (biological process, GO:0001657)
- SIX1: involved in, ISS

vascular associated smooth muscle cell development (biological process, GO:0097084)
- RAMP2: involved in, ISS

vascular endothelial growth factor receptor signaling pathway (biological process, GO:0048010)
- SULF1: involved in, ISS

vasculogenesis (biological process, GO:0001570)
- RAMP2: involved in, ISS

vasoconstriction (biological process, GO:0042310)
- HTR2B: involved in, ISS

vasodilation (biological process, GO:0042311)
- F2RL1: involved in, ISS

ventricular cardiac muscle tissue morphogenesis (biological process, GO:0055010)
- TNNT2: involved in, ISS

vesicle-mediated transport (biological process, GO:0016192)
- AHI1: involved in, ISS
- MLC1: involved in, ISS

viral genome replication (biological process, GO:0019079)
- GAS6: involved in, ISS

visual learning (biological process, GO:0008542)
- FOXB1: involved in, ISS

vitamin K biosynthetic process (biological process, GO:0042371)
- UBIAD1: involved in, ISS

wound healing, spreading of cells (biological process, GO:0044319)
- RHOC: involved in, ISS
- RHOA: involved in, ISS

zymogen activation (biological process, GO:0031638)
- CTSH: involved in, ISS

15-hydroxyprostaglandin dehydrogenase (NAD+) activity (molecular function, GO:0016404)
- HPGD: enables, ISS

3-oxo-5-alpha-steroid 4-dehydrogenase (NADP+) activity (molecular function, GO:0047751)
- SRD5A3: enables, ISS

5'-3' exonuclease activity (molecular function, GO:0008409)
- FAN1: enables, ISS
- DCLRE1B: enables, ISS

5'-flap endonuclease activity (molecular function, GO:0017108)
- FAN1: enables, ISS

5'-nucleotidase activity (molecular function, GO:0008253)
- ACP3: enables, ISS

ADP phosphatase activity (molecular function, GO:0043262)
- ENTPD5: enables, ISS

ATP binding (molecular function, GO:0005524)
- MYO1B: enables, ISS

BH3 domain binding (molecular function, GO:0051434)
- BAX: enables, ISS

CDP phosphatase activity (molecular function, GO:0036384)
- ENTPD5: enables, ISS

DH domain binding (molecular function, GO:0097161)
- EPHA4: enables, ISS

DNA binding (molecular function, GO:0003677)
- PPARGC1A: enables, ISS
- HMGB2: enables, ISS

DNA binding, bending (molecular function, GO:0008301)
- HMGB3: enables, ISS
- HMGB2: enables, ISS

DNA-binding transcription factor activity (molecular function, GO:0003700)
- SIX1: enables, ISS
- TFAP2B: enables, ISS

DNA-binding transcription factor activity, RNA polymerase II-specific (molecular function, GO:0000981)
- MYC: enables, ISS
- TFAP2B: enables, ISS

DNA-binding transcription factor binding (molecular function, GO:0140297)
- EIF4E: enables, ISS

E-box binding (molecular function, GO:0070888)
- MYC: enables, ISS

G protein-coupled receptor activity (molecular function, GO:0004930)
- F2RL1: enables, ISS

G protein-coupled serotonin receptor activity (molecular function, GO:0004993)
- HTR2B: enables, ISS

G-protein alpha-subunit binding (molecular function, GO:0001965)
- F2RL1: enables, ISS
- HTR2B: enables, ISS

G-protein beta-subunit binding (molecular function, GO:0031681)
- F2RL1: enables, ISS

GDP phosphatase activity (molecular function, GO:0004382)
- ENTPD5: enables, ISS

GPI-mannose ethanolamine phosphate phosphodiesterase activity (molecular function, GO:0062050)
- MPPE1: enables, ISS

GTP binding (molecular function, GO:0005525)
- ARL1: enables, ISS

GTPase activator activity (molecular function, GO:0005096)
- HTR2B: enables, ISS
- TBC1D2: enables, ISS

GTPase activity (molecular function, GO:0003924)
- ARL1: enables, ISS
- DNM1L: enables, ISS

HLA-A specific activating MHC class I receptor activity (molecular function, GO:0030108)
- CTSH: enables, ISS

IDP phosphatase activity (molecular function, GO:1990003)
- ENTPD5: enables, ISS

MDM2/MDM4 family protein binding (molecular function, GO:0097371)
- RFWD3: enables, ISS

N-acetylglucosamine-6-sulfatase activity (molecular function, GO:0008449)
- SULF1: enables, ISS

N-terminal protein N-methyltransferase activity (molecular function, GO:0071885)
- NTMT1: enables, ISS

NAD binding (molecular function, GO:0051287)
- HPGD: enables, ISS

NAD+ binding (molecular function, GO:0070403)
- HPGD: enables, ISS

NADH dehydrogenase (ubiquinone) activity (molecular function, GO:0008137)
- MT-ND2: enables, ISS

RNA binding (molecular function, GO:0003723)
- TUT1: enables, ISS

RNA polymerase II CTD heptapeptide repeat kinase activity (molecular function, GO:0008353)
- CDK12: enables, ISS

RNA polymerase II cis-regulatory region sequence-specific DNA binding (molecular function, GO:0000978)
- NRF1: enables, ISS

RNA uridylyltransferase activity (molecular function, GO:0050265)
- TUT1: enables, ISS

SH3 domain binding (molecular function, GO:0017124)
- DPYSL3: enables, ISS

SMAD binding (molecular function, GO:0046332)
- MAGI2: enables, ISS

U6 snRNA binding (molecular function, GO:0017070)
- TUT1: enables, ISS

UDP phosphatase activity (molecular function, GO:0045134)
- ENTPD5: enables, ISS

Wnt-protein binding (molecular function, GO:0017147)
- PTPRO: enables, ISS

acid phosphatase activity (molecular function, GO:0003993)
- ACP3: enables, ISS

actin binding (molecular function, GO:0003779)
- TNNT2: enables, ISS

actin filament binding (molecular function, GO:0051015)
- GAS2L2: enables, ISS
- AIF1: enables, ISS

all-trans-retinyl-ester hydrolase, 11-cis retinol forming activity (molecular function, GO:0052885)
- RPE65: enables, ISS

aminopeptidase activity (molecular function, GO:0004177)
- CTSH: enables, ISS

amyloid-beta binding (molecular function, GO:0001540)
- TGFB2: enables, ISS

antioxidant activity (molecular function, GO:0016209)
- UBIAD1: enables, ISS

arylsulfatase activity (molecular function, GO:0004065)
- SULF1: enables, ISS

beta-1 adrenergic receptor binding (molecular function, GO:0031697)
- MAGI2: enables, ISS

beta-lactamase activity (molecular function, GO:0008800)
- DCLRE1B: enables, ISS

cadherin binding (molecular function, GO:0045296)
- PTPRM: enables, ISS

calcium ion binding (molecular function, GO:0005509)
- SPOCK1: enables, ISS
- TNNC1 (Troponin C, slow skeletal and cardiac muscles): enables, ISS
- CAPN3: enables, ISS
- MICU1: enables, ISS
- CLEC3B: enables, ISS
- PPP3CB: enables, ISS

calcium ion sensor activity (molecular function, GO:0061891)
- MICU1: enables, ISS

calmodulin binding (molecular function, GO:0005516)
- PPP3CB: enables, ISS

carbohydrate binding (molecular function, GO:0030246)
- CD34: enables, ISS

cardiolipin binding (molecular function, GO:1901612)
- RPE65: enables, ISS

catalytic activity (molecular function, GO:0003824)
- CAPN3: enables, ISS

channel activity (molecular function, GO:0015267)
- BAX: enables, ISS

chemoattractant activity (molecular function, GO:0042056)
- LOC100469295: enables, ISS

chemokine activity (molecular function, GO:0008009)
- LOC100469295: enables, ISS

chitin binding (molecular function, GO:0008061)
- CHI3L1: enables, ISS

cholesterol binding (molecular function, GO:0015485)
- APOD: enables, ISS

chondroitin sulfate binding (molecular function, GO:0035374)
- DPYSL3: enables, ISS

chromatin DNA binding (molecular function, GO:0031490)
- PPARGC1A: enables, ISS

chromatin binding (molecular function, GO:0003682)
- MED1: enables, ISS

cis-regulatory region sequence-specific DNA binding (molecular function, GO:0000987)
- HMGB2: enables, ISS

copper ion binding (molecular function, GO:0005507)
- PRNP: enables, ISS
- AOC1: enables, ISS

coreceptor activity (molecular function, GO:0015026)
- RAMP2: enables, ISS

creatine kinase activity (molecular function, GO:0004111)
- EXOC3L2: enables, ISS

cysteine-type deubiquitinase activity (molecular function, GO:0004843)
- USP44: enables, ISS

cysteine-type endopeptidase activator activity involved in apoptotic process (molecular function, GO:0008656)
- CTSH: enables, ISS

cysteine-type endopeptidase activity (molecular function, GO:0004197)
- CTSH: enables, ISS
- CASP8: enables, ISS

cysteine-type endopeptidase inhibitor activity (molecular function, GO:0004869)
- SPOCK1: enables, ISS

cysteine-type endopeptidase inhibitor activity involved in apoptotic process (molecular function, GO:0043027)
- GAS6: enables, ISS

cysteine-type peptidase activity (molecular function, GO:0008234)
- CTSH: enables, ISS
- CAPN3: enables, ISS

cytochrome-c oxidase activity (molecular function, GO:0004129)
- MT-CO2: enables, ISS; contributes to, ISS

cytokine activity (molecular function, GO:0005125)
- INHBA: enables, ISS

cytoskeletal adaptor activity (molecular function, GO:0008093)
- GAS2L2: enables, ISS
- GAS2L1: enables, ISS

cytoskeletal protein binding (molecular function, GO:0008092)
- NEBL: enables, ISS

diamine oxidase activity (molecular function, GO:0052597)
- AOC1: enables, ISS

double-stranded DNA binding (molecular function, GO:0003690)
- HMGB2: enables, ISS

endopeptidase activity (molecular function, GO:0004175)
- NAPSA: enables, ISS
- CTSH: enables, ISS

enzyme activator activity (molecular function, GO:0008047)
- ARL1: enables, ISS

enzyme binding (molecular function, GO:0019899)
- PPP3CB: enables, ISS
- EIF4E: enables, ISS

enzyme-substrate adaptor activity (molecular function, GO:0140767)
- TUT1: enables, ISS

ephrin receptor activity (molecular function, GO:0005003)
- EPHA4: enables, ISS

eukaryotic initiation factor 4E binding (molecular function, GO:0008190)
- EIF4G1: enables, ISS

eukaryotic initiation factor 4G binding (molecular function, GO:0031370)
- EIF4E: enables, ISS

flap-structured DNA binding (molecular function, GO:0070336)
- FAN1: enables, ISS

follicle-stimulating hormone activity (molecular function, GO:0016913)
- FSHB: enables, ISS
- CGA: enables, ISS

four-way junction DNA binding (molecular function, GO:0000400)
- HMGB3: enables, ISS
- HMGB2: enables, ISS

guanyl-nucleotide exchange factor activity (molecular function, GO:0005085)
- ARHGEF15: enables, ISS

heparin binding (molecular function, GO:0008201)
- CLEC3B: enables, ISS
- AOC1: enables, ISS

histone methyltransferase activity (molecular function, GO:0042054)
- NTMT1: enables, ISS

hyaluronan synthase activity (molecular function, GO:0050501)
- HAS2: enables, ISS

hyaluronic acid binding (molecular function, GO:0005540)
- HYAL2: enables, ISS

hyaluronoglucuronidase activity (molecular function, GO:0033906)
- HYAL2: enables, ISS

hyalurononglucosaminidase activity (molecular function, GO:0004415)
- HYAL2: enables, ISS

identical protein binding (molecular function, GO:0042802)
- TGFB3: enables, ISS
- DPYSL3: enables, ISS
- MLC1: enables, ISS

insulin-like growth factor binding (molecular function, GO:0005520)
- IGF1R: enables, ISS

insulin-like growth factor receptor binding (molecular function, GO:0005159)
- IGF1: enables, ISS

kinase activity (molecular function, GO:0016301)
- LOC100469295: enables, ISS

lipid binding (molecular function, GO:0008289)
- BAX: enables, ISS

lipoprotein lipase activity (molecular function, GO:0004465)
- LPL: enables, ISS

lysophosphatidic acid phosphatase activity (molecular function, GO:0052642)
- ACP3: enables, ISS

mRNA 3'-UTR binding (molecular function, GO:0003730)
- TUT1: enables, ISS

mRNA binding (molecular function, GO:0003729)
- TDRD7: enables, ISS

manganese ion binding (molecular function, GO:0030145)
- MPPE1: enables, ISS

menadiol geranylgeranyltransferase activity (molecular function, GO:0120566)
- UBIAD1: enables, ISS

metalloaminopeptidase activity (molecular function, GO:0070006)
- ENPEP: enables, ISS

metallocarboxypeptidase activity (molecular function, GO:0004181)
- AGBL5: enables, ISS

metalloendopeptidase inhibitor activity (molecular function, GO:0008191)
- SPOCK1: enables, ISS

methyltransferase cap1 activity (molecular function, GO:0004483)
- CMTR1: enables, ISS

microfilament motor activity (molecular function, GO:0000146)
- MYO1B: enables, ISS

microtubule binding (molecular function, GO:0008017)
- GAS2L2: enables, ISS
- GAS2L1: enables, ISS

molecular adaptor activity (molecular function, GO:0060090)
- CAPN3: enables, ISS

nitrite reductase activity (molecular function, GO:0098809)
- MB: enables, ISS

non-sequence-specific DNA binding, bending (molecular function, GO:0044378)
- HMGB2: enables, ISS

nuclear thyroid hormone receptor binding (molecular function, GO:0046966)
- MED1: enables, ISS

nucleoside diphosphate phosphatase activity (molecular function, GO:0017110)
- ENTPD5: enables, ISS

nucleosomal DNA binding (molecular function, GO:0031492)
- H1-8: enables, ISS

outward rectifier potassium channel activity (molecular function, GO:0015271)
- KCNK2: enables, ISS

oxidoreductase activity, acting on the CH-CH group of donors, NAD or NADP as acceptor (molecular function, GO:0016628)
- SRD5A3: enables, ISS

oxygen carrier activity (molecular function, GO:0005344)
- MB: enables, ISS

p53 binding (molecular function, GO:0002039)
- RFWD3: enables, ISS

peptidase activity (molecular function, GO:0008233)
- NAPSA: enables, ISS
- CAPN3: enables, ISS

peptidyl-prolyl cis-trans isomerase activity (molecular function, GO:0003755)
- PPIB: enables, ISS

peptidyl-tRNA hydrolase activity (molecular function, GO:0004045)
- MRPL58: enables, ISS

peroxidase activity (molecular function, GO:0004601)
- MB: enables, ISS

phosphatase activity (molecular function, GO:0016791)
- ACP3: enables, ISS

phosphatase binding (molecular function, GO:0019902)
- MAGI2: enables, ISS

phosphatidate cytidylyltransferase activity (molecular function, GO:0004605)
- CDS1: enables, ISS

phosphatidylcholine binding (molecular function, GO:0031210)
- RPE65: enables, ISS

phosphatidylinositol-3,4,5-trisphosphate binding (molecular function, GO:0005547)
- MYO1B: enables, ISS

phosphatidylinositol-3-phosphate binding (molecular function, GO:0032266)
- ZFYVE26: enables, ISS

phosphatidylinositol-3-phosphate phosphatase activity (molecular function, GO:0004438)
- MTMR1: enables, ISS

phosphatidylinositol-4,5-bisphosphate binding (molecular function, GO:0005546)
- MYO1B: enables, ISS

phosphatidylinositol-4,5-bisphosphate phospholipase C activity (molecular function, GO:0004435)
- PLCG2: enables, ISS

phosphatidylserine binding (molecular function, GO:0001786)
- RPE65: enables, ISS
- GAS6: enables, ISS

phospholipase D activator activity (molecular function, GO:1990583)
- ARL1: enables, ISS

phospholipase activator activity (molecular function, GO:0016004)
- LOC100469295: enables, ISS

phospholipase binding (molecular function, GO:0043274)
- PLA2R1: enables, ISS

poly(A) RNA polymerase activity (molecular function, GO:1990817)
- TUT1: enables, ISS

poly-ADP-D-ribose binding (molecular function, GO:0072572)
- RNF146: enables, ISS

polyprenal reductase activity (molecular function, GO:0160198)
- SRD5A3: enables, ISS

potassium ion leak channel activity (molecular function, GO:0022841)
- KCNK2: enables, ISS

prenyltransferase activity (molecular function, GO:0004659)
- UBIAD1: enables, ISS

prostaglandin E receptor activity (molecular function, GO:0004957)
- HPGD: enables, ISS

protein binding (molecular function, GO:0005515)
- CRTAP: enables, ISS
- TGFB1: enables, ISS

protein homodimerization activity (molecular function, GO:0042803)
- NRF1: enables, ISS
- TGFB2: enables, ISS
- PTPRO: enables, ISS
- APOA1: enables, ISS
- DNM1L: enables, ISS

protein kinase activity (molecular function, GO:0004672)
- LOC100469295: enables, ISS

protein methyltransferase activity (molecular function, GO:0008276)
- NTMT1: enables, ISS

protein phosphatase 2A binding (molecular function, GO:0051721)
- MASTL: enables, ISS

protein phosphatase 2B binding (molecular function, GO:0030346)
- PPP3CB: enables, ISS

protein serine/threonine kinase activator activity (molecular function, GO:0043539)
- CCND1: enables, ISS

protein serine/threonine kinase activity (molecular function, GO:0004674)
- MASTL: enables, ISS

protein tyrosine phosphatase activity (molecular function, GO:0004725)
- PTPRO: enables, ISS

protein-containing complex binding (molecular function, GO:0044877)
- MYC: enables, ISS
- MLC1: enables, ISS

protein-macromolecule adaptor activity (molecular function, GO:0030674)
- GAS6: enables, ISS
- FREY1: enables, ISS

proton transmembrane transporter activity (molecular function, GO:0015078)
- ATP6V1B1: enables, ISS

putrescine oxidase activity (molecular function, GO:0050232)
- AOC1: enables, ISS

rRNA binding (molecular function, GO:0019843)
- ERAL1: enables, ISS

receptor ligand activity (molecular function, GO:0048018)
- GAS6: enables, ISS

receptor signaling protein tyrosine kinase inhibitor activity (molecular function, GO:0030294)
- HYAL2: enables, ISS

riboflavin transmembrane transporter activity (molecular function, GO:0032217)
- SLC52A3: enables, ISS

ribonuclease inhibitor activity (molecular function, GO:0008428)
- BRAT1: enables, ISS

ribosomal small subunit binding (molecular function, GO:0043024)
- ERAL1: enables, ISS

sequence-specific DNA binding (molecular function, GO:0043565)
- SIX1: enables, ISS
- TFAP2B: enables, ISS
- FOXB1: enables, ISS

serine-type endopeptidase activity (molecular function, GO:0004252)
- CTSH: enables, ISS

serine-type peptidase activity (molecular function, GO:0008236)
- HPN: enables, ISS

serotonin binding (molecular function, GO:0051378)
- HTR2B: enables, ISS

signaling receptor activity (molecular function, GO:0038023)
- PLA2R1: enables, ISS

signaling receptor binding (molecular function, GO:0005102)
- TGFB2: enables, ISS
- GAS6: enables, ISS

signaling receptor complex adaptor activity (molecular function, GO:0030159)
- MAGI2: enables, ISS

single-stranded DNA binding (molecular function, GO:0003697)
- HMGB2: enables, ISS

single-stranded telomeric DNA binding (molecular function, GO:0043047)
- STN1: enables, ISS

sodium ion binding (molecular function, GO:0031402)
- CAPN3: enables, ISS

solute:inorganic anion antiporter activity (molecular function, GO:0005452)
- SLC22A6: enables, ISS

structural constituent of chromatin (molecular function, GO:0030527)
- H1-8: enables, ISS

structural constituent of muscle (molecular function, GO:0008307)
- CAPN3: enables, ISS

supercoiled DNA binding (molecular function, GO:0097100)
- HMGB2: enables, ISS

thiamine phosphate phosphatase activity (molecular function, GO:0042131)
- ACP3: enables, ISS

thyroid hormone binding (molecular function, GO:0070324)
- CTSH: enables, ISS

titin binding (molecular function, GO:0031432)
- CAPN3: enables, ISS

transcription cis-regulatory region binding (molecular function, GO:0000976)
- RFX6: enables, ISS

transcription coactivator activity (molecular function, GO:0003713)
- PPARGC1A: enables, ISS
- MED1: enables, ISS

transcription coregulator activity (molecular function, GO:0003712)
- MED1: enables, ISS

transcription corepressor activity (molecular function, GO:0003714)
- HDAC3 (Histone deacetylase 3): enables, ISS
- MED1: enables, ISS

transforming growth factor beta binding (molecular function, GO:0050431)
- TGFBR1: enables, ISS
- TGFB3: enables, ISS

transforming growth factor beta receptor activity, type I (molecular function, GO:0005025)
- TGFBR1: enables, ISS

transforming growth factor beta receptor binding (molecular function, GO:0005160)
- TGFB2: enables, ISS

translation release factor activity, codon nonspecific (molecular function, GO:0016150)
- MRPL58: enables, ISS

transmembrane receptor protein tyrosine phosphatase activity (molecular function, GO:0005001)
- PTPRM: enables, ISS

transmembrane transporter activity (molecular function, GO:0022857)
- SLC22A6: enables, ISS

tropomyosin binding (molecular function, GO:0005523)
- TNNT2: enables, ISS

troponin C binding (molecular function, GO:0030172)
- TNNT2: enables, ISS

troponin I binding (molecular function, GO:0031013)
- TNNT2: enables, ISS

tubulin binding (molecular function, GO:0015631)
- RITA1: enables, ISS
- AGBL5: enables, ISS

type I transforming growth factor beta receptor binding (molecular function, GO:0034713)
- TGFB3: enables, ISS
- TGFB1: enables, ISS

type II activin receptor binding (molecular function, GO:0070699)
- MAGI2: enables, ISS

type II transforming growth factor beta receptor binding (molecular function, GO:0005114)
- TGFB3: enables, ISS
- TGFB2: enables, ISS
- TGFB1: enables, ISS

type III transforming growth factor beta receptor binding (molecular function, GO:0034714)
- TGFB3: enables, ISS
- TGFB2: enables, ISS
- TGFB1: enables, ISS

ubiquitin protein ligase activity (molecular function, GO:0061630)
- RFWD3: enables, ISS
- RNF152: enables, ISS

ubiquitin-modified protein reader activity (molecular function, GO:0140036)
- FAN1: enables, ISS

ubiquitin-protein transferase activity (molecular function, GO:0004842)
- TRIM2: enables, ISS
- RNF146: enables, ISS
- RNF152: enables, ISS

virus receptor activity (molecular function, GO:0001618)
- HYAL2: enables, ISS
